# col4a5

Organism: Homo sapiens
Source: Harmonizome dataset GeneRIF Biological Term Annotations
Set type: biological term
Association: gene-biological term associations from literature-supported statements describing functions of genes
Measurement: association by literature curation

collagen, type IV, alpha 5. This gene encodes one of the six subunits of type IV collagen, the major structural component of basement membranes. Mutations in this gene are associated with X-linked Alport syndrome, also known as hereditary nephritis. Like the other members of the type IV collagen gene family, this gene is organized in a head-to-head conformation with another type IV collagen gene so that each gene pair shares a common promoter. Alternatively spliced transcript variants have been identified for this gene. [provided by RefSeq, Aug 2010] (NCBI Entrez Gene Database, 1287)

Genes (5):
- CFH (complement factor H)
- COL12A1 (collagen type XII alpha 1 chain)
- COL4A3 (collagen type IV alpha 3 chain)
- COL4A4 (collagen type IV alpha 4 chain)
- COL4A5 (collagen type IV alpha 5 chain)
